Organism: Homo sapiens
Source: ChEA3 tissue library, endocrine glands
Content: genes co-expressed with the factor in samples of this tissue

Co-expressed genes (300):
SVEP1, ABCA6, ACACB, ABCA10, ABCC9, ABCA8, PZP, PLSCR4, CD93, CALCRL, ABCA9, CTD-2275D10.2, SNRPGP18, EBF1, GASK1A, LRRC18, TNXB, LAMA2, COL6A3, RP11-34E5.4, KRT17P8, IGSF10, TNRC6B, TACC1, SELENOP,
HERC1, F8, GAS1, FCRL5, AOAH, NFIB, AC013264.1, ANK2, ANKRD30BL, EDDM3CP, ADH1B, SESN3, LRP1, ZNF652, FBXO15, DPYSL2, VWF, AC003989.3, DCN, HSPG2, MYCBP2, PDGFRB, VPS13C, SAMHD1, DDHD1,
PELI2, ELN, A2M, FBLN2, LIFR, FLT1, AC003989.4, PPP1R8P1, AIG1P1, TIGD1, XAF1, TNS1, DICER1, KLF9, FGL2, PDGFRA, GIMAP6, NFIA, TSHZ2, RP11-673D15.7, PTPRB, C1S, AC073850.6, TBCK, MON2,
SLC5A9, COL3A1, APOLD1, BLTP1, UBR2, ZNF471, C1R, ZNF704, JAK2, DOCK2, YBX1P3, FLRT2, EPHA3, MPZ, B4GALNT2, SHPRH, ERVW-1, VPS8, CLASP2, KIAA0825, N4BP2L2, RASSF2, MEOX2, ADAM32, EPS15,
RALGAPA1, RP11-712B9.6, RREB1, IGF1, TLR4, TEK, CFLAR, ZNF280D, ZEB2, TGFBR3, CNOT6L, CDH5, PIK3AP1, SPARCL1, PALM2AKAP2, PRKCH, DIPK2B, VNN3P, RP11-17E4.1, ACSL1, EIF4E2P1, NKTR, GIMAP8, SCARA5, ATM,
BIRC6, MMRN2, ZBTB16, PLEKHA5, ZBTB20, IL10RA, RP5-1092L12.2, ADGB, RP11-293A21.2, ALPK1, RP11-124L9.2, SYNPO2, FCGR2C, ARID1B, RP11-848G14.5, ARHGEF7, PTPRC, HLA-DPB2, EFHC1, ANKRD36C, UBE2CP1, RP11-208G20.3, LOC100421166, HECTD1, RP11-501M7.1,
AC096921.2, HIPK3, PRRX1, MRC1, TMEM14EP, ABLIM1, TLR1, WDR7, CSF1R, TCF3P1, CLASP1, PREX2, PECAM1, DEPP1, PCDH18, AC005086.3, COX6CP17, CCDC144BP, N4BP2, IKZF1, BRWD1, ANKRD36, INTU, FGF13, THADA,
RP11-749H20.3, GGNBP1, NOPCHAP1, SNRK, MAN1A1, RPL32P1, PNRC1, KYNU, OXNAD1, TIMP3, PTPRS, RP5-1073F15.1, NAIP, STARD13, CLDN5, RP3-425C14.6, SLC12A2, UBN2, DENND4C, NOTCH1, DNAH1, ECM2, MYH11, TSC22D3, ZNF480,
H6PD, GLUL, EDNRB, PAMR1, DOCK11, CTB-133G6.1, RANBP17, MTRFR, DMXL1, UBR3, KBTBD11, ADAMTS2, PCK1, GAS7, FBN1, PLCL2, TBC1D4, RPS29P22, F13A1, CLEC4G, PDE8A, SERPINF1, STAB1, AKR1B15, VPS13A,
KY, MDM4, U51561.1, BAZ2B, PCM1, SNED1, SETBP1, ATXN3, RPL13P4, SCN7A, ANKAR, SLCO2B1, SH3TC1, STAB2, IFNK, ANKRD36BP2, MYO9A, SZT2, ARHGAP15, CYP46A1, ZDHHC21, NID1, COX5BP3, PRH2, PHB1P2,
MEGF6, KDR, CCDC144A, COL4A1, RP11-220I1.4, SNRPGP4, PCNX1, CDH19, MED13L, ITGA4, CFAP69, CYP3A5, AKAP13, RP11-402J7.2, PHF3, FAT4, PIKFYVE, ITGA8, HERC2, PHB1P6, PBX1, ZYG11B, DIP2C, SPATA6L, RP1-206D15.5,
RABGAP1L, TASOR, GPR174, FABP4, ZNF106, CHD9, VWA8, MTND4LP9, TRAPPC3L, USP34, SPATA6, CP, DDR2, SPTBN1, RP4-620E11.4, CCDC90B, RBMS3, POLI, RP3-453I5.2, RALGAPA2, NRSN1, PPEF2, ATAD2B, WDFY3, CHD6

Transcription factor: TCF4 (transcription factor 4)
